# Iron

Organism: Homo sapiens
Source: Enrichr library PhenGenI Association 2021
Set type: genes mapped to variants associated with a trait
Resource: https://www.ncbi.nlm.nih.gov/gap/phegeni

Genes (568):
AASDHPPT, ABO, ACTG1P9, ACTR6P1, ADAD2, ADCY2, ADD2, ADGB, AGPAT4, AGPAT4-IT1, AHCYP3, AJAP1, ALMS1, ALMS1-IT1, ALOX5AP, ALPK3, AMY1C, APOOP5, AQP3, AQP7, ARIH2P1, ARL4A, ARSB, ASB4, ASCC3,
ATF4P3, ATP2B4, ATP5F1A, ATP5F1AP4, ATP6V1G1P7, ATXN7L1, AUH, AXIN2, BACH1, BBOX1, BCAS1, BDP1P, BET1, BMAL1, BRINP3, BRINP3-DT, BTN1A1, C10orf126, C1D, C9, CACNA2D1, CACNA2D3, CACNA2D4, CADPS, CAPN13,
CARMIL1, CASC15, CAVIN4, CBLN2, CBR4, CCDC162P, CCDC172, CCDC196, CD109, CDA, CDH6, CDK4P1, CDK5RAP1, CEP295, CETP, CFAP418-AS1, CFAP54, CHCHD6, CHSY1, CHSY3, CISD1P1, CLIC5, CLK2P1, CLN8, CNTN5,
CNTN6, CNTNAP5, COL1A2, COLQ, CORO2A, COTL1P1, COX7A2P2, CPN1, CPNE4, CRB2, CRBN, CRNDE, CSE1L, CSMD1, CST7, CTBP2P3, CTIF, CTTNBP2, CUBN, CYB5AP4, DDX27, DHRS1, DLC1, DLGAP1, DLGAP2,
DLGAP3, DMRT2, DMRT3, DNAJA1P1, DRD3, DROSHA, DSCAM, DSCR4, DTNB, DTWD1, E2F3, EDAR, EEF1A1P24, EFCAB8, EGFR, EIF4A1P12, EIF4BP3, EIF6, ELK1P1, ELMOD2, EMX2, ENPP4, ENPP5, EPB41L3, EPB42,
EPM2A, ESD, ETAA1, ETV1, F11-AS1, F13A1, FABP3, FADS2, FAM124A, FAM13A, FAM221A, FAM227B, FAM43B, FARP1, FBXW4, FDPSP1, FENDRR, FGF8, FGFR3P2, FHOD3, FMN1, FNDC3A, FNDC3B, FOXL1, FTH1P13,
FTLP17, FZD4, GAB1, GABRA4, GABRB1, GALNT2, GALNTL6, GAPDHP24, GAPDHP26, GARIN3, GAS7, GBE1, GCM1, GHR, GIMD1, GLI3, GNAI1, GNG4, GPC6, GRIK1, GRIK2, GRM1, GRM7, GTSCR1, GUCY1A2,
H3P26, HAVCR2, HFE, HMCN2, HMGB1P26, HMGB1P5, HMGB3P3, HMGN2P39, HMGN2P8, HNF4G, HNRNPA1P21, HNRNPA1P46, HNRNPA3P11, HNRNPA3P8, HNRNPCP8, HNRNPH1P1, HSD17B3, HSPA9P2, HTR1B, HTR7, IBTKP1, ICE1, IGF1R, IMPG1, INHBA,
INHBA-AS1, INHBB, INHCAP, IPO8, IRX2, IRX3, IRX4-DT, IST1, KALRN, KATNBL1P6, KCNG4, KCNJ6, KCNK2, KCNMA1, KCNQ5, KCNS3, KCTD17, KCTD9P6, KDM4B, KIAA0319, KIF5C, KLF14, KLF3P2, KLHL13, KLHL14,
KLK14, KRT18P33, KRTAP10-4, LINC00173, LINC00189, LINC00298, LINC00351, LINC00469, LINC00583, LINC00598, LINC00618, LINC00644, LINC00706, LINC00707, LINC00880, LINC00885, LINC00917, LINC00926, LINC00963, LINC01029, LINC01101, LINC01111, LINC01121, LINC01122, LINC01149,
LINC01235, LINC01541, LINC01550, LINC01551, LINC01581, LINC02208, LINC02913, LIPC, LMO4, LMX1B, LOC100129316, LOC100506368, LOC100506474, LOC100506530, LOC101927121, LOC101927172, LOC101927404, LOC101927437, LOC101927525, LOC101928489, LOC101928694, LOC101928725, LOC101929660, LOC102723324, LOC102723543,
LOC102724439, LOC284930, LOC401324, LPAR5, LPL, LRRC30, LRRC8A, LRRTM4, LRTM1, LRTM2, LSM3P4, LSM8, LSP1P3, LTBP1, LUZP2, LYPD6B, LYPLAL1, LYSMD2, MAD1L1, MAP3K7, MARK2P15, MBOAT1, MCTP2, MED10, MED7,
MEGF11, METTL13, MGAT5B, MINDY2, MIR302F, MIR4300, MIR4301, MIR4417, MIR4472-2, MIR4643, MIR4794, MIR548AP, MIR6082, MIR8086, MLLT3, MMP24OS, MMRN1, MOB3B, MPRIP, MPST, MRFAP1, MRFAP1L1, MRPL3, MRPS5P4, MSI2,
MTCL1, MTCL2, MTHFD2P5, MTND2P8, MTND5P3, MTPN, MYO10, NALCN, NAT2, NAV3, NBAS, NBEA, NCOR2, NCS1, NELL1, NETO1, NFASC, NLRC5, NMNAT1P2, NPY2R, NRG1, NRON, NUMB, OLFM1, OR4F13P,
OSR1, OSTF1, OSTF1P1, OTX2, OTX2P1, PAK6, PALLD, PARVA, PATJ, PCBD1, PCP4, PCSK5, PCSK7, PDZD2, PGBD3P1, PLA2G4A, PLXNA1, PLXNC1, PNP, PON2, PRKCQ-AS1, PRKD1, PRKN, PRLR, PRPF18,
PSAT1, PSD3, PSMC1P3, PSME2P2, PSTPIP2, PTPRD, PTPRM, PTTG1, PURPL, PZP, R3HDM2P2, RAB11FIP2, RABGGTA, RAMP3, RANP7, RAPGEF5, RAVER2, RBM46, RBM48P1, RBMX2P4, RDH14, RLIMP3, RNA5SP176, RNA5SP181, RNA5SP347,
RNA5SP397, RNA5SP400, RNA5SP404, RNA5SP489, RNA5SP63, RNA5SP87, RNASE10, RNF111, RNF144A, RNF157, RNU4-3P, RNU7-18P, RNU7-34P, RNU7-51P, RNU7-88P, RPL10P11, RPL12P7, RPL18AP17, RPL21P110, RPL21P119, RPL21P61, RPL26P21, RPL26P3, RPL36AP1, RPL36AP10,
RPL39P22, RPL39P30, RPL5P31, RPL7L1P4, RPP40P2, RPS15AP15, RPS27AP1, RPS27P27, RPS28P7, RPS3AP21, RPS4XP19, RPS4XP9, RPSAP32, RSPO3, S100P, SAMD5, SASH1, SCGN, SDK2, SEC11A, SEC61G, SELENOS, SEPHS1P2, SERINC2, SESN3,
SGCZ, SH3GL2, SHC4, SHISA6, SHOX2, SIAH3, SIK3, SIM2, SIRPB2, SLC10A2, SLC17A1, SLC17A3, SLC40A1, SLC44A3, SLC4A7, SLC66A1LP, SLC6A3, SLC8A1, SLC8A1-AS1, SLC8A3, SLTM, SMCHD1, SMCO4, SNHG20, SNORA58,
SNORD3P3, SNRPD2P1, SOX13, SOX2-OT, SPMIP3, SPTB, SRBD1, SRPRB, SSTR4, STAU1, STK31, STOM, STPG2, STRBP, SUGCT, SUGP1, SUMF1, SUN5, SURF6, SUSD1, SYK, SYNDIG1, SYT4, TAF9P3, TAFA2,
TBC1D27P, TBX3, TBX5-AS1, TCF12, TDRD15, TENM3, TEX14, TF, TFR2, TGFA-IT1, TGFB2, TGFBI, TGM5, THSD7A, TMEM178B, TMEM182, TMEM212, TMEM229B, TMEM248P1, TMOD2, TMPRSS5, TMPRSS6, TNFRSF13B, TOPBP1, TPM4P1,
TRA2A, TREM1, TRIM38, TRQ-CTG1-3, TRQ-TTG4-1, TSGA13, TSHZ2, TSHZ3, TSNARE1, TSPEAR, TTC17, TTC7B, UBA52P7, UBALD2, UBE2QL1, UBL5P1, UHRF1, UMODL1, UNC5B, USP38, VN1R11P, VN1R13P, VN1R88P, VN1R89P, VN2R20P,
VPS13C, WDR36, WDR75, WNT5A, WRN, WTAP, YBX1P1, ZBTB18, ZC3H13, ZFP36L1, ZIC5, ZNF101P1, ZNF12, ZNF295-AS1, ZNF536, ZNF592, ZNF80, ZNF848P
